Organism: Homo sapiens
Source: Human Protein Atlas

Genes (315):
- H4C11: (cell type enhanced, 7.7 nCPM)
- TMEM81: (cell type enhanced, 7.7 nCPM)
- HAUS4: (cell type enhanced, 38.7 nCPM)
- BIVM-ERCC5: (cell type enhanced, 3.9 nCPM)
- PCK2: (cell type enhanced, 7.7 nCPM)
- DQX1: (cell type enhanced, 7.7 nCPM)
- NUSAP1: (cell type enhanced, 11.6 nCPM)
- MXD3: (cell type enhanced, 34.8 nCPM)
- PLEK2 (pleckstrin 2): (cell type enhanced, 61.9 nCPM)
- SELENOH (selenoprotein H): (cell type enhanced, 96.7 nCPM)
- MUC13: (cell type enhanced, 147.0 nCPM)
- DDX47: (cell type enhanced, 15.5 nCPM)
- GAL3ST1: (cell type enhanced, 19.3 nCPM)
- GPR3: (cell type enhanced, 7.7 nCPM)
- EEF1A1: (cell type enhanced, 4010.5 nCPM)
- RUMY1: (cell type enhanced, 7.7 nCPM)
- BMP3: (cell type enhanced, 23.2 nCPM)
- MT1G: (cell type enhanced, 3275.7 nCPM)
- ANKRD40CL: (cell type enhanced, 50.3 nCPM)
- SLC17A8: (cell type enhanced, 11.6 nCPM)
- GUCY2C: (cell type enhanced, 131.5 nCPM)
- PCDH20: (cell type enhanced, 3.9 nCPM)
- CEACAM16: (cell type enhanced, 3.9 nCPM)
- MLXIPL: (cell type enhanced, 92.8 nCPM)
- POU5F2: (cell type enriched, 3.9 nCPM)
- PPP1R14D: (cell type enhanced, 61.9 nCPM)
- EIF4EBP3 (eukaryotic translation initiation factor 4E binding protein 3): (cell type enhanced, 19.3 nCPM)
- CDHR1: (cell type enhanced, 54.1 nCPM)
- ENSG00000268465: (cell type enhanced, 7.7 nCPM)
- SURF6: (cell type enhanced, 11.6 nCPM)
- MALRD1 (MAM and LDL receptor class A domain containing 1): (cell type enhanced, 924.3 nCPM)
- EEF1G: (cell type enhanced, 58.0 nCPM)
- ALDH1B1: (cell type enhanced, 123.8 nCPM)
- EPCAM: (cell type enhanced, 1256.9 nCPM)
- HPDL: (cell type enhanced, 11.6 nCPM)
- HSD3B7: (cell type enhanced, 38.7 nCPM)
- SMOC2: (cell type enhanced, 611.0 nCPM)
- TCF19: (cell type enhanced, 3.9 nCPM)
- FUT6: (cell type enhanced, 54.1 nCPM)
- ENSG00000266953: (cell type enhanced, 7.7 nCPM)
- PLK1: (cell type enhanced, 30.9 nCPM)
- OXGR1: (cell type enhanced, 7.7 nCPM)
- LGALS4: (cell type enhanced, 974.6 nCPM)
- OOEP: (cell type enhanced, 1086.7 nCPM)
- RPS10: (cell type enhanced, 2223.8 nCPM)
- EPHB2 (EPH receptor B2): (cell type enhanced, 425.4 nCPM)
- TMPRSS4: (cell type enhanced, 228.2 nCPM)
- TK1: (cell type enhanced, 81.2 nCPM)
- MUC3A: (cell type enhanced, 127.6 nCPM)
- TMEM176B: (cell type enhanced, 239.8 nCPM)
- OTC: (cell type enhanced, 46.4 nCPM)
- HNF4G: (cell type enhanced, 375.1 nCPM)
- ZNF296: (cell type enhanced, 30.9 nCPM)
- ZNF511: (cell type enhanced, 23.2 nCPM)
- USH1C: (cell type enhanced, 85.1 nCPM)
- SUPT4H1: (cell type enhanced, 15.5 nCPM)
- RGMB: (cell type enhanced, 286.2 nCPM)
- CLDN3: (cell type enhanced, 935.9 nCPM)
- PLA2G2A: (cell type enriched, 12514.9 nCPM)
- DCUN1D3: (cell type enhanced, 3.9 nCPM)
- NFE2L3: (cell type enhanced, 293.9 nCPM)
- RRM2: (cell type enhanced, 92.8 nCPM)
- SEMA4G: (cell type enhanced, 34.8 nCPM)
- ENSG00000259784: (cell type enhanced, 3.9 nCPM)
- PTPRH: (cell type enhanced, 61.9 nCPM)
- EPHB3: (cell type enhanced, 92.8 nCPM)
- CCL25: (group enriched, 874.0 nCPM)
- MT-ND2: (cell type enhanced, 15546.9 nCPM)
- GSDMA: (cell type enhanced, 11.6 nCPM)
- DCST2: (cell type enhanced, 19.3 nCPM)
- SLC52A3 (solute carrier family 52 member 3): (cell type enhanced, 23.2 nCPM)
- CLRN3: (cell type enhanced, 46.4 nCPM)
- HMGA1: (cell type enhanced, 526.0 nCPM)
- KCNE3: (cell type enhanced, 69.6 nCPM)
- RPS17: (cell type enhanced, 2258.6 nCPM)
- FIBCD1: (cell type enhanced, 11.6 nCPM)
- ADH1C: (cell type enhanced, 116.0 nCPM)
- CDCA7: (cell type enhanced, 170.2 nCPM)
- RDH5: (cell type enhanced, 7.7 nCPM)
- PLCB3: (cell type enhanced, 65.7 nCPM)
- GCSH: (cell type enhanced, 3.9 nCPM)
- TSPAN8: (cell type enhanced, 1492.8 nCPM)
- RNASEK-C17orf49 (RNASEK-C17orf49 readthrough): (cell type enhanced, 3.9 nCPM)
- C9orf152: (cell type enhanced, 61.9 nCPM)
- GBA3: (cell type enhanced, 58.0 nCPM)
- KIFC1 (kinesin family member C1): (cell type enhanced, 15.5 nCPM)
- ATP2C2: (cell type enhanced, 127.6 nCPM)
- DACT1: (cell type enhanced, 3.9 nCPM)
- IGFBPL1: (cell type enhanced, 11.6 nCPM)
- C2orf15: (cell type enhanced, 3.9 nCPM)
- BTNL3: (cell type enhanced, 42.5 nCPM)
- APLN (apelin): (cell type enhanced, 3.9 nCPM)
- ARSL: (cell type enhanced, 77.3 nCPM)
- NBPF10: (cell type enhanced, 30.9 nCPM)
- ANO9: (cell type enhanced, 65.7 nCPM)
- NR1I2 (nuclear receptor subfamily 1 group I member 2): (cell type enhanced, 11.6 nCPM)
- TMEM102: (cell type enhanced, 3.9 nCPM)
- CERS6: (cell type enhanced, 823.8 nCPM)
- ANXA13 (annexin A13): (cell type enhanced, 65.7 nCPM)
- MISP: (cell type enhanced, 108.3 nCPM)
- SMIM41: (cell type enhanced, 7.7 nCPM)
- IYD: (cell type enhanced, 19.3 nCPM)
- ZC3H11C: (cell type enhanced, 3.9 nCPM)
- ITLN2: (cell type enriched, 1902.8 nCPM)
- MT1H: (cell type enhanced, 642.0 nCPM)
- SAPCD2: (cell type enhanced, 19.3 nCPM)
- DEFA6: (cell type enriched, 45828.7 nCPM)
- VDR (vitamin D receptor): (cell type enhanced, 170.2 nCPM)
- RNASE4: (cell type enhanced, 42.5 nCPM)
- OR9Q1: (cell type enhanced, 3.9 nCPM)
- CCRL2: (cell type enhanced, 15.5 nCPM)
- UTS2: (cell type enhanced, 15.5 nCPM)
- HESX1: (cell type enhanced, 19.3 nCPM)
- ZNF311 (zinc finger protein 311): (cell type enhanced, 3.9 nCPM)
- GFI1: (cell type enhanced, 23.2 nCPM)
- EPS8L3: (cell type enhanced, 85.1 nCPM)
- PKD1L3: (group enriched, 85.1 nCPM)
- S100A5: (cell type enhanced, 3.9 nCPM)
- STX19: (cell type enhanced, 42.5 nCPM)
- CENPV: (cell type enhanced, 92.8 nCPM)
- CYP2C18: (cell type enhanced, 3.9 nCPM)
- HPCAL1: (cell type enhanced, 305.5 nCPM)
- TACO1: (cell type enhanced, 15.5 nCPM)
- ENSG00000273047: (cell type enhanced, 3.9 nCPM)
- RPL36A: (cell type enhanced, 1972.4 nCPM)
- ELAPOR1: (cell type enhanced, 506.6 nCPM)
- PLEKHJ1: (cell type enhanced, 212.7 nCPM)
- TERT (telomerase reverse transcriptase): (cell type enhanced, 3.9 nCPM)
- CCL15: (cell type enhanced, 3.9 nCPM)
- LOC128125816: (cell type enriched, 3.9 nCPM)
- IMPDH2: (cell type enhanced, 139.2 nCPM)
- SYCE1L: (cell type enhanced, 112.2 nCPM)
- TMEM150B: (cell type enhanced, 11.6 nCPM)
- FOXA2 (forkhead box A2): (cell type enhanced, 38.7 nCPM)
- NAT2: (cell type enhanced, 7.7 nCPM)
- URAD: (cell type enhanced, 46.4 nCPM)
- ERAS: (cell type enhanced, 3.9 nCPM)
- PRR15L: (cell type enhanced, 89.0 nCPM)
- ZNF575: (cell type enhanced, 15.5 nCPM)
- LRRC31: (cell type enhanced, 15.5 nCPM)
- QTRT1: (cell type enhanced, 255.2 nCPM)
- IGSF23: (cell type enhanced, 11.6 nCPM)
- NGEF: (cell type enhanced, 46.4 nCPM)
- RNF186: (cell type enhanced, 46.4 nCPM)
- ACADS: (cell type enhanced, 112.2 nCPM)
- DCST1: (group enriched, 15.5 nCPM)
- RAB6D: (cell type enhanced, 3.9 nCPM)
- SPIRE2: (cell type enhanced, 119.9 nCPM)
- NLRP14: (cell type enhanced, 3.9 nCPM)
- BNIP5 (BCL2 interacting protein 5): (cell type enhanced, 170.2 nCPM)
- TAC3: (cell type enhanced, 11.6 nCPM)
- FCAMR: (group enriched, 3.9 nCPM)
- SNX32: (cell type enhanced, 69.6 nCPM)
- MTMR11: (cell type enhanced, 46.4 nCPM)
- TMEM106C: (cell type enhanced, 208.8 nCPM)
- SELENBP1 (selenium binding protein 1): (cell type enhanced, 278.5 nCPM)
- INAVA: (cell type enhanced, 73.5 nCPM)
- ENSG00000285625: (cell type enhanced, 3.9 nCPM)
- DDO: (cell type enhanced, 11.6 nCPM)
- CDX2: (cell type enhanced, 150.8 nCPM)
- BRINP3: (cell type enhanced, 224.3 nCPM)
- IDH2: (cell type enhanced, 437.0 nCPM)
- PPP1R1B: (cell type enhanced, 259.1 nCPM)
- OLFM4: (cell type enhanced, 6605.5 nCPM)
- CABP7: (cell type enhanced, 3.9 nCPM)
- MPST (mercaptopyruvate sulfurtransferase): (cell type enhanced, 313.3 nCPM)
- GATA5: (cell type enhanced, 19.3 nCPM)
- ITGA6: (cell type enhanced, 947.5 nCPM)
- GRB7: (cell type enhanced, 143.1 nCPM)
- RAB26: (cell type enhanced, 247.5 nCPM)
- TMEM176A: (cell type enhanced, 189.5 nCPM)
- AICDA: (cell type enhanced, 3.9 nCPM)
- VIL1: (cell type enhanced, 131.5 nCPM)
- ALKAL1: (cell type enhanced, 7.7 nCPM)
- HNF1A: (cell type enhanced, 11.6 nCPM)
- CCL24: (cell type enhanced, 154.7 nCPM)
- PKMYT1 (protein kinase, membrane associated tyrosine/threonine 1): (cell type enhanced, 19.3 nCPM)
- RNASEH2A (ribonuclease H2 subunit A): (cell type enhanced, 11.6 nCPM)
- MNX1: (cell type enhanced, 42.5 nCPM)
- SMIM31 (small integral membrane protein 31): (cell type enhanced, 77.3 nCPM)
- PGLYRP4: (cell type enhanced, 3.9 nCPM)
- GNG4: (cell type enhanced, 58.0 nCPM)
- ARHGEF19 (Rho guanine nucleotide exchange factor 19): (cell type enhanced, 27.1 nCPM)
- CES3: (cell type enhanced, 27.1 nCPM)
- NHERF4: (cell type enhanced, 19.3 nCPM)
- CYB5R5: (cell type enhanced, 3.9 nCPM)
- ENSG00000251537: (cell type enhanced, 7.7 nCPM)
- HEPACAM2: (cell type enhanced, 69.6 nCPM)
- CRACR2A: (cell type enhanced, 104.4 nCPM)
- TRPV3 (transient receptor potential cation channel subfamily V member 3): (cell type enhanced, 15.5 nCPM)
- R3HDML: (cell type enhanced, 11.6 nCPM)
- CPSF4L: (cell type enhanced, 7.7 nCPM)
- CHDH (choline dehydrogenase): (cell type enhanced, 65.7 nCPM)
- ENSG00000255432: (cell type enhanced, 7.7 nCPM)
- TNFSF15: (cell type enhanced, 27.1 nCPM)
- PDE4C: (cell type enhanced, 7.7 nCPM)
- ALG1L2: (cell type enhanced, 15.5 nCPM)
- GATA4 (GATA binding protein 4): (cell type enhanced, 7.7 nCPM)
- VIPR1: (cell type enhanced, 50.3 nCPM)
- NOXO1 (NADPH oxidase organizer 1): (cell type enhanced, 19.3 nCPM)
- IL17RE (interleukin 17 receptor E): (cell type enhanced, 58.0 nCPM)
- CHRNA10: (cell type enhanced, 3.9 nCPM)
- AC004556.3: (cell type enhanced, 58.0 nCPM)
- MOGAT3: (cell type enhanced, 38.7 nCPM)
- EXD3: (cell type enhanced, 119.9 nCPM)
- FAM131B: (cell type enhanced, 3.9 nCPM)
- FGFR4: (cell type enhanced, 38.7 nCPM)
- CLEC18A (C-type lectin domain family 18 member A): (cell type enhanced, 3.9 nCPM)
- CDH17: (cell type enhanced, 139.2 nCPM)
- KIF12: (cell type enhanced, 54.1 nCPM)
- SLC16A13: (cell type enhanced, 30.9 nCPM)
- ANKRD34A (ankyrin repeat domain 34A): (cell type enhanced, 3.9 nCPM)
- BRIP1: (cell type enhanced, 73.5 nCPM)
- FCGRT: (cell type enhanced, 584.0 nCPM)
- STEAP1B: (cell type enhanced, 626.5 nCPM)
- FOXH1: (cell type enhanced, 3.9 nCPM)
- CDT1: (cell type enhanced, 50.3 nCPM)
- NR0B2: (cell type enhanced, 23.2 nCPM)
- ENSG00000258311: (cell type enhanced, 3.9 nCPM)
- NDST2: (cell type enhanced, 3.9 nCPM)
- TRAIP: (cell type enhanced, 11.6 nCPM)
- FOXA3: (cell type enhanced, 73.5 nCPM)
- VRTN: (cell type enhanced, 3.9 nCPM)
- MICA: (cell type enhanced, 23.2 nCPM)
- FASTKD5: (group enriched, 3.9 nCPM)
- FUT2: (cell type enhanced, 89.0 nCPM)
- PTH: (cell type enhanced, 3.9 nCPM)
- CDX1 (caudal type homeobox 1): (cell type enhanced, 166.3 nCPM)
- DISP2: (cell type enhanced, 38.7 nCPM)
- DACH1: (cell type enhanced, 858.6 nCPM)
- ARHGAP8: (cell type enhanced, 15.5 nCPM)
- RPP21: (cell type enhanced, 27.1 nCPM)
- AGMAT: (cell type enhanced, 23.2 nCPM)
- GPRIN2: (cell type enhanced, 27.1 nCPM)
- EFNA4-EFNA3: (cell type enhanced, 3.9 nCPM)
- REG3A: (group enriched, 26495.6 nCPM)
- ENSG00000267261: (cell type enhanced, 15.5 nCPM)
- SNRPD3: (cell type enhanced, 58.0 nCPM)
- PIGR: (cell type enhanced, 1945.3 nCPM)
- CHP2: (cell type enhanced, 92.8 nCPM)
- DMBT1: (cell type enhanced, 228.2 nCPM)
- HCRT: (cell type enhanced, 3.9 nCPM)
- LGR5: (group enriched, 228.2 nCPM)
- ZNF524: (cell type enhanced, 85.1 nCPM)
- CYP2S1: (cell type enhanced, 30.9 nCPM)
- RASSF10: (cell type enhanced, 11.6 nCPM)
- KCNV1: (cell type enhanced, 7.7 nCPM)
- IL22RA1: (cell type enhanced, 58.0 nCPM)
- LRRC43: (cell type enhanced, 27.1 nCPM)
- MGAM2: (cell type enhanced, 3.9 nCPM)
- SLC12A2: (cell type enhanced, 1001.7 nCPM)
- FZD9: (cell type enhanced, 19.3 nCPM)
- ADGRG7: (cell type enhanced, 34.8 nCPM)
- NOMO3: (cell type enhanced, 7.7 nCPM)
- CARD10: (cell type enhanced, 27.1 nCPM)
- NRTN: (cell type enhanced, 54.1 nCPM)
- LCT: (cell type enhanced, 3.9 nCPM)
- ZNF367: (cell type enhanced, 38.7 nCPM)
- TM4SF5: (cell type enhanced, 96.7 nCPM)
- PIMREG: (cell type enhanced, 11.6 nCPM)
- GPR160: (cell type enhanced, 243.6 nCPM)
- HES6: (cell type enhanced, 170.2 nCPM)
- KIF14: (cell type enhanced, 38.7 nCPM)
- PITX2: (cell type enhanced, 27.1 nCPM)
- CBLC: (cell type enhanced, 85.1 nCPM)
- RHNO1: (cell type enhanced, 3.9 nCPM)
- FAM3B: (cell type enhanced, 278.5 nCPM)
- GSDMB (gasdermin B): (cell type enhanced, 58.0 nCPM)
- PMFBP1: (cell type enhanced, 54.1 nCPM)
- LYZ: (cell type enhanced, 4749.2 nCPM)
- ARHGEF38: (cell type enhanced, 224.3 nCPM)
- SLC39A1: (cell type enhanced, 34.8 nCPM)
- OBP2B: (cell type enhanced, 3.9 nCPM)
- PLEKHG6: (cell type enhanced, 69.6 nCPM)
- RPL17: (cell type enhanced, 510.5 nCPM)
- CLDN15: (cell type enhanced, 177.9 nCPM)
- HID1: (cell type enhanced, 61.9 nCPM)
- MT1F: (cell type enhanced, 924.3 nCPM)
- GSTM4: (cell type enhanced, 104.4 nCPM)
- SLC6A18: (group enriched, 3.9 nCPM)
- GPX2: (cell type enhanced, 537.6 nCPM)
- KIF19: (cell type enhanced, 34.8 nCPM)
- SNX15: (cell type enhanced, 7.7 nCPM)
- EFNA2: (cell type enhanced, 23.2 nCPM)
- LGALS2: (cell type enhanced, 220.4 nCPM)
- HTR4: (cell type enhanced, 170.2 nCPM)
- NDUFV2: (cell type enhanced, 108.3 nCPM)
- MT1E: (cell type enhanced, 2216.0 nCPM)
- PKD1L2: (cell type enhanced, 54.1 nCPM)
- DHPS: (cell type enhanced, 27.1 nCPM)
- RAMP1: (cell type enhanced, 328.7 nCPM)
- HOXD1 (homeobox D1): (cell type enhanced, 23.2 nCPM)
- NOS2: (cell type enhanced, 15.5 nCPM)
- NR5A2: (cell type enhanced, 185.6 nCPM)
- TMEM92 (transmembrane protein 92): (cell type enhanced, 38.7 nCPM)
- DEFA5: (cell type enriched, 84212.6 nCPM)
- H3C12: (cell type enhanced, 42.5 nCPM)
- KRTCAP3: (cell type enhanced, 174.0 nCPM)
- NR1H4: (cell type enhanced, 77.3 nCPM)
- HNF4A: (cell type enhanced, 355.8 nCPM)
- MSI1: (cell type enhanced, 46.4 nCPM)
- ZNF670: (group enriched, 3.9 nCPM)
- ISX (intestine specific homeobox): (cell type enhanced, 7.7 nCPM)
- RUMY3: (cell type enhanced, 7.7 nCPM)
- TMEM114: (cell type enhanced, 3.9 nCPM)
- ADSL: (cell type enhanced, 30.9 nCPM)
- GRTP1: (cell type enhanced, 100.6 nCPM)
- CASP5: (cell type enhanced, 19.3 nCPM)
- DSG4 (desmoglein 4): (cell type enhanced, 7.7 nCPM)
- ENSG00000289694: (cell type enhanced, 11.6 nCPM)
- ARMC7: (cell type enhanced, 65.7 nCPM)
- MUC12: (cell type enhanced, 139.2 nCPM)
- MOGAT2 (monoacylglycerol O-acyltransferase 2): (cell type enhanced, 23.2 nCPM)
- PRSS48: (cell type enhanced, 50.3 nCPM)
- WDR97: (cell type enhanced, 11.6 nCPM)

Gene class: Elevated expression in Paneth cells (cell type)
